UBC13-UEV1A complex
Homo sapiens, Enrichr library Jensen COMPARTMENTS

Set type: proteins located in a subcellular compartment
Resource: http://compartments.jensenlab.org/

Genes (32):
RPS27A USP7 UBE2E2 TAB1 UBE2S HSP90AA1 SFTPA2 ISG15 UBE2V1 IRAK1 TAB2 PEDS1 IRAK4 UBE2D2 UBE2V2 UBB ZNF274 UBE2N MAP4K5 SFTPA1 TRIM5 TRAF6 TRAF2 UBE2D1 STUB1
MAP3K7 UBA1 GBA1 UBA52 TIFA ISG20 IKBKG
